Organism: Mus musculus
Source: miEAA, miRTarBase mature

microRNAs (4):
- mmu-miR-7b-5p
- mmu-miR-741-3p
- mmu-miR-181a-5p
- mmu-miR-7a-5p

microRNA set: Faim2
